Organism: Candida albicans SC5314
Source: Gene Ontology annotations
Aspect: biological process
Evidence codes: IBA biological aspect of ancestor; IGI genetic interaction; IMP mutant phenotype

Genes annotated directly (8):
- CDC10 (septin): acts upstream of or within, IGI with SGD:S000000595 PMID:8152419
- IRS4 (Irs4p): acts upstream of or within, IMP PMID:40323423
- DBF2 (serine/threonine-protein kinase): acts upstream of or within, IMP PMID:19460099 | involved in, IBA
- INP51 (phosphoinositide 5-phosphatase): acts upstream of or within, IMP PMID:40323423
- GIN4 (protein kinase): acts upstream of or within, IMP PMID:14769857; IMP PMID:17765684
- TEM1 (Ras family GTPase): acts upstream of or within, IMP PMID:24973462
- CDC3 (septin): acts upstream of or within, IGI with SGD:S000004306 PMID:8152419
- CYK3 (Cyk3p): acts upstream of or within, IMP PMID:20383711

Further genes annotated to more specific terms (51):
CAALFM_C503370CA, GSC1, CRZ1, CDC14, TPD3, CDC11, SAC6, RAX2, CDC12, YPT31, MYO5, RVS161, SCP1, CAALFM_C401950WA, BUD5, CDC15, WAL1, IQG1, BNR1, TPM2, RGD1, ARP3, CMP1, SEC15, MOB1,
CAALFM_C208960CA, SEP7, COF1, BUD31, CHS1, PPH21, INT1, MYO2, CAALFM_CR01180WA, CHT3, MYO1, KIN2, SPA2, HOF1, MEA1, RHO1, SPR28, MSB2, MLC1, TUB4, CST20, RSR1, CAALFM_C106700WA, BUD2, BNI1,
SPR3

GO term: cytokinesis
The division of the cytoplasm and the plasma membrane of a cell and its partitioning into two daughter cells.
Identifier: GO:0000910
Synonyms: cell cycle cytokinesis; cytokinesis involved in cell cycle
Parent terms: is a cell cycle process; part of cell division
Child terms with annotated genes: cytokinetic process (28); cytoskeleton-dependent cytokinesis (48)
